Organism: Homo sapiens
Source: KEA3, ARCHS4.coexp library
Content: genes co-expressed with the kinase across public RNA-seq samples

Co-expressed genes (300):
ADNP, ADNP2, AEBP2, AP1AR, ARHGAP11A, ARHGAP11B, ARID2, ARL5B, ARL6IP1, ASPM, ATAD2, ATAD5, BARD1, BCLAF1, BEND3, BIRC5, BLM, BRCA1, BRCA2, BUB1, BUB1B, CASP2, CBX5, CCDC138, CCDC14,
CCNA2, CCNB1, CCNB2, CCNF, CDC25A, CDC25C, CDC6, CDC7, CDCA2, CDCA3, CDCA5, CDCA7, CDCA8, CDK1, CENPA, CENPE, CENPF, CENPI, CENPK, CENPU, CHEK1, CHML, CIP2A, CKAP2, CKAP2L,
CKAP5, CKS2, CSE1L, CSNK1A1, CYP4Z1, DBF4, DCAF16, DCP2, DDIAS, DEPDC1, DEPDC1B, DESI2, DHX15, DHX33, DIAPH3, DLGAP5, DNA2, DSCC1, DTL, DUSP10, E2F5, E2F8, EBAG9P1, ECT2, EIF1AX,
EIF4E, ENAH, ERCC6L, ESCO2, ESRP1, EXO1, EZR, FAM111B, FAM149B1, FANCD2, FANCI, FBXO5, FZD7, G2E3, G3BP1, GINS1, GJC1, GLDC, GMNN, GMPS, GTF3C4, GTSE1, GULP1, H2AZ1, HASPIN,
HELLS, HJURP, HMGB1, HMGB2, HMGB3, HMMR, HNRNPA1, HNRNPA2B1, HNRNPD, HNRNPU, HSP90AB1, HSPD1, IFRD1, IGF2BP1, IGF2BP3, IPO5, JADE3, JMJD1C, KDM5B, KIAA1217, KIF11, KIF14, KIF18A, KIF20A, KIF20B,
KIF23, KIF24, KIF2C, KIF4A, KLHL15, KNSTRN, KNTC1, KPNA2, LARP4, LIN28A, LIN28B, LRP6, LSM12, MAD2L1, MAPK1IP1L, MASTL, MCM10, MCM3, MCM8, MDN1, MELK, MEX3C, MMS22L, MORF4L2, MSH2,
MSH6, MYEF2, NAA15, NANOG, NAP1L1, NASP, NCAPG, NCAPH, NDC1, NDC80, NECTIN4, NEIL3, NEK2, NFE2L3, NR6A1, NUF2, NUFIP2, NUP107, NUP153, NUP155, NUP160, NUP43, NUSAP1, OCLN, OR9G2P,
ORC1, PAICS, PARD6B, PARPBP, PAWR, PCNA, PER2, PHC1, PHIP, PHLDB2, PIK3C2A, PIMREG, PLEKHA5, PLK1, PLK4, POGZ, POLE2, POLQ, PPP1R15B, PRC1, PRDM14, PRKDC, PROCA1, PSIP1, PSME4,
PTPN14, PYDC2, QSER1, RACGAP1, RAD21, RAD51, RAD51AP1, RAD54B, RAD54L, RAN, RAP2B, RB1CC1, RBBP6, RBBP8, RBL1, RBM15, REST, RFC3, RIF1, RNF138, RRM1, RSRC2, SACK1D, SALL4, SEMA6A,
SEPHS1, SFPQ, SGO1, SGO2, SINHCAF, SIRT1, SIX4, SKA1, SKA3, SKIL, SLC16A1, SLC38A2, SLC7A3, SMARCC1, SMC2, SMC3, SMC4, SNX5, SOX9, SPAG5, SPC24, SRSF10, SRSF2, SRSF3, STIL,
STRN3, SUPT16H, SUV39H2, TBL1XR1, TCERG1, TCP1, TENT5B, TERF1, TEX10, TFAM, TFAP2C, TGIF1, TICRR, TIPARP, TJP1, TMPO, TOB1, TOP2A, TOR1AIP2, TPX2, TRA2A, TRA2B, TRIM45, TRIM59, TRIM71,
TTF2, TTK, TUFT1, U2SURP, UBE2C, USP1, VRTN, WDHD1, XPO1, XRCC2, XRCC5, ZBTB10, ZFP42, ZFX, ZGRF1, ZIC5, ZNF121, ZNF207, ZNF281, ZNF367, ZNF451, ZNF644, ZNF714, ZNF814, ZNF93

Kinase: WEE1 (WEE1 G2 checkpoint kinase)
